# cellular response to amyloid-beta

Organism: Rattus norvegicus
Source: Gene Ontology annotations
Aspect: biological process
Evidence codes: IDA direct assay; IEA electronic annotation; IEP expression pattern; IMP mutant phenotype; ISO sequence orthology

Any process that results in a change in state or activity of a cell (in terms of movement, secretion, enzyme production, gene expression, etc.) as a result of a amyloid-beta stimulus.

Genes annotated directly (22):
- Atp1a3 (ATPase Na+/K+ transporting subunit alpha 3): involved in, IDA (occurs in hippocampal neuron; happens during fully formed stage; occurs in membrane; causally upstream of negative regulation of P-type sodium:potassium-exchanging transporter activity) PMID:26224839
- Bace1 (beta-secretase 1): involved in, IEP PMID:26984601
- Bcl2l11 (Bcl2-like 11): involved in, IEP PMID:17287517
- Bcl2l2 (Bcl2-like 2): involved in, IEP PMID:17287517
- Cacna1c (calcium voltage-gated channel subunit alpha1 C): involved in, IEP PMID:21822937
- Cacna1d (calcium voltage-gated channel subunit alpha1 D): involved in, IEP PMID:21822937
- Cdk5 (cyclin-dependent kinase 5): involved in, IDA (causally upstream of positive regulation of protein serine/threonine kinase activity; occurs in hippocampal neuron) PMID:26224839
- Ephb2 (Eph receptor B2): involved in, IEP PMID:23831214
- Fcgr2b (Fc gamma receptor 2B): involved in, IMP PMID:23921129; ISO
- Fn1 (fibronectin 1): involved in, IEP PMID:11698153
- Foxo3 (forkhead box O3): involved in, IEP PMID:23661003
- Fpr2 (formyl peptide receptor 2): involved in, IDA (occurs in microglial cell; occurs in astrocyte) PMID:18723082; ISO
- Gsk3b (glycogen synthase kinase 3 beta): involved in, IDA (causally upstream of positive regulation of protein serine/threonine kinase activity; occurs in hippocampal neuron) PMID:26224839
- Lcn2 (lipocalin 2): involved in, IEP PMID:24853299
- Mapk8 (mitogen-activated protein kinase 8): involved in, IEP PMID:12534344
- Mapk9 (mitogen-activated protein kinase 9): involved in, IEP PMID:12534344
- Mir200a (microRNA 200a): involved in, IDA (occurs in neuron) PMID:29358553
- Nampt (nicotinamide phosphoribosyltransferase): involved in, IEP PMID:28714019
- Parp1 (poly (ADP-ribose) polymerase 1): involved in, IMP PMID:21616968
- Sirt1 (sirtuin 1): involved in, IEP PMID:23555824; IMP (occurs in neuron) PMID:29358553
- Tnf (tumor necrosis factor): involved in, IEP PMID:19004508
- Vdr (vitamin D receptor): involved in, IEP PMID:23752060

Genes annotated directly: involved in, IEA; ISO (12):
- Vcam1 (vascular cell adhesion molecule 1)
- Snx6 (sorting nexin 6)
- Abcc1 (ATP binding cassette subfamily C member 1)
- Fyn (FYN proto-oncogene, Src family tyrosine kinase)
- Prnp (prion protein)
- Tlr6 (toll-like receptor 6)
- Psen1 (presenilin 1)
- Tyrobp (transmembrane immune signaling adaptor Tyrobp)
- Itga4 (integrin subunit alpha 4)
- Epha4 (Eph receptor A4)
- Grm5 (glutamate metabotropic receptor 5)
- App (amyloid beta precursor protein)

Genes annotated directly: involved in, ISO (23):
Mir146a LOC134486712 Cd36l1 Tlr4 Cd36 Mir98 Ager Cacnb1 Igf1 Icam1 Mir140 Casp4 Mir106b Lgmn Trem2 Igf1r Adrb2 Ngfr Cacna1a Syk Cacna2d1 Lrp1 Gja1

Shown not to apply (3):
- Grin1 (glutamate ionotropic receptor NMDA type subunit 1): involved in, ISO
- Ntrk1 (neurotrophic receptor tyrosine kinase 1): involved in, ISO
- Grin2a (glutamate ionotropic receptor NMDA type subunit 2A): involved in, ISO

Identifier: GO:1904646
Synonyms: cellular response to beta-amyloid
Parent terms: is a cellular response to nitrogen compound; is a cellular response to oxygen-containing compound; is a response to amyloid-beta
